Disease: Leber hereditary optic neuropathy with demyelinating disease of CNS
Species: Rattus norvegicus
Database: Alliance of Genome Resources disease annotations
Description: A Leber plus disease characterized by Leber hereditary optic neuropathy and demyelination in the central nervous system.
Identifier: DOID:0111756
Synonyms: optic atrophy with demyelinating disease of CNS
Parent terms: is a Leber plus disease; is a Hereditary Central Nervous System Demyelinating Diseases
Evidence codes: IEA electronic annotation

Associated genes (1):
- Mecr (mitochondrial trans-2-enoyl-CoA reductase): implicated via orthology, IEA based on ETR1 (Sce)
